# Peptidoglycan Binding (GO:0042834)

Organism: Homo sapiens
Source: Enrichr library GO Molecular Function 2026
Set type: genes annotated to a Gene Ontology molecular function
Resource: http://www.geneontology.org/

Genes (13):
- PGLYRP3 (peptidoglycan recognition protein 3)
- NOD2 (nucleotide binding oligomerization domain containing 2)
- HK1 (hexokinase 1)
- LYSMD3 (LysM domain containing 3)
- REG3G (regenerating family member 3 gamma)
- RNASE7 (ribonuclease A family member 7)
- NOD1 (nucleotide binding oligomerization domain containing 1)
- PGLYRP4 (peptidoglycan recognition protein 4)
- PGLYRP2 (peptidoglycan recognition protein 2)
- NLRP3 (NLR family pyrin domain containing 3)
- TLR2 (toll like receptor 2)
- PGLYRP1 (peptidoglycan recognition protein 1)
- JCHAIN (joining chain of multimeric IgA and IgM)
